lumenal side of membrane
Macaca mulatta, Gene Ontology annotations

The leaflet of an organelle membrane that faces the lumen, including any protein embedded in, attached to, or peripherally associated with it.

Identifier: GO:0098576
Parent terms: is a side of membrane
Child terms with annotated genes: lumenal side of endoplasmic reticulum membrane (33); matrix side of mitochondrial inner membrane (3)
Aspect: cellular component
Evidence codes: IEA electronic annotation

Genes annotated directly (2):
- KCNQ1 (potassium voltage-gated channel subfamily Q member 1): located in, IEA
- AQP2 (aquaporin 2): located in, IEA

Further genes annotated to more specific terms (36):
LOC106996081, LOC719702, SPPL2B, LOC694372, SPPL2C, LOC106994601, MAMU-F, LOC723473, HM13, A0A5F8A6E2, MAMU-A, MAMU-I, SPPL3, PKD2, DNAJC19, MAMU-E, LOC106995452, LOC100426197, MAMU-AG, LOC721575, LOC720309, LOC720351, NDUFAF5, A0A5F8AGU7, LOC715737,
SPPL2A, NOA1, TRPM7, LOC722711, LOC106996676, MAMU-A3, H9H2Y6, LOC714964, MAMU-B18, LOC720132, MAMU-B
